# phosphodiesterase activity, acting on 3'-phosphoglycolate-terminated DNA strands (GO:0090580)

Organism: Homo sapiens
Source: miEAA, GO Annotations indirect mature

microRNAs (53):
hsa-miR-331-5p, hsa-miR-6840-3p, hsa-miR-17-5p, hsa-miR-185-5p, hsa-miR-6764-5p, hsa-miR-6846-5p, hsa-miR-3184-5p, hsa-miR-6805-5p, hsa-miR-6782-5p, hsa-miR-520g-3p, hsa-miR-6789-5p, hsa-miR-6834-5p, hsa-miR-27b-3p, hsa-miR-216a-3p, hsa-miR-4726-3p, hsa-miR-4678, hsa-miR-1293, hsa-miR-4483, hsa-miR-608, hsa-miR-5194, hsa-miR-3155b, hsa-miR-2909, hsa-miR-548ah-5p, hsa-miR-1245a, hsa-miR-6824-5p,
hsa-miR-100-5p, hsa-miR-4651, hsa-miR-3681-3p, hsa-miR-935, hsa-miR-423-5p, hsa-miR-6890-3p, hsa-miR-484, hsa-miR-3973, hsa-miR-4278, hsa-miR-1226-5p, hsa-miR-1914-3p, hsa-miR-128-3p, hsa-miR-8062, hsa-miR-99a-5p, hsa-miR-520h, hsa-miR-6734-5p, hsa-miR-597-5p, hsa-miR-27a-3p, hsa-miR-3609, hsa-miR-27a-5p, hsa-miR-1915-3p, hsa-miR-3155a, hsa-miR-8079, hsa-miR-7977, hsa-miR-1197,
hsa-miR-135a-3p, hsa-miR-6738-5p, hsa-miR-6848-5p
